# nucleoside metabolic process

Organism: Candida parapsilosis CDC317
Source: Gene Ontology annotations
Aspect: biological process
Evidence codes: IEA electronic annotation

The chemical reactions and pathways involving a nucleoside, a nucleobase linked to either beta-D-ribofuranose (a ribonucleoside) or 2-deoxy-beta-D-ribofuranose, (a deoxyribonucleoside), e.g. adenosine, guanosine, inosine, cytidine, uridine and deoxyadenosine, deoxyguanosine, deoxycytidine and thymidine (= deoxythymidine).

Genes annotated directly (3):
- MEU1 (S-methyl-5-thioadenosine phosphorylase): acts upstream of or within, IEA
- PNP1 (purine-nucleoside phosphorylase): acts upstream of or within, IEA
- CPAR2_703320 (purine-nucleoside phosphorylase): acts upstream of or within, IEA

Further genes annotated to more specific terms (1):
ADO1

Identifier: GO:0009116
Synonyms: nucleoside metabolism
Parent terms: is a nucleobase-containing small molecule metabolic process; is a carbohydrate derivative metabolic process
Child terms with annotated genes: ribonucleoside metabolic process (1); nucleoside biosynthetic process (1); purine nucleoside metabolic process (1)
